Organism: Homo sapiens
Source: Harmonizome dataset DisGeNET Gene-Disease Associations
Set type: disease
Association: gene-disease associations curated from genetic association studies
Measurement: genetic association by data aggregation from genome-wide association and other genetic association studies

Genes (502):
MAP2K7, EIF3E, RAG2, SLC14A2, ISG20, MTX2, OPN1MW, KRT81, BBX, FOXN1, ACOXL, DSG3, XPR1, PSIP1, CRH, ALX4, CAMP, IL1B, IRF5, TGM1, THADA, ALOX15, BCS1L, PDCD1LG2, TBX15,
ATXN2, IRAK1, ERCC5, DCLRE1C, TH, C4BPA, KDSR, GORAB, DSC3, OPHN1, STAMBP, FOXP3, PLEC, TP53, HAUS7, ERCC4, XPC, INVS, MMP1, FAF1, PLCD1, GNA11, IL6, AGA, SPP1,
LINC02210-CRHR1, KLF15, ATP5PF, SNRPD1, VGLL4, SUPV3L1, SGK3, ZNF462, NINJ1, HLCS, AIRE, HOXB8, SLITRK5, BEST1, WDR11, NUDT15, BTNL2, KRT86, IL1A, EBF1, ANTXR1, ST3GAL4, DDB2, CTLA4, CXCL9,
LMNA, FTL, ATG12, PRDM6, ERBB2, HIRA, MPZL3, ADA, ACVR1, IGF1, CST6, TGM3, KRT83, TNFRSF10A, LPAR6, DSG4, FGF20, SLC16A12, RORA, VSIG4, SSPN, SETBP1, EBP, SLC29A3, ACAT1,
MTHFR, ABCB6, IL2, LEP, BMP2, HEPH, LDLR, CDSN, BCL11B, IKZF4, KRT6B, MC2R, WNT5A, ERBB3, MCRS1, RBP1, ARIH1, ERCC2, GRB10, C2orf42, XPA, STUB1, NFE2L2, APOC1, CTC1,
HFE, KLF8, TERT, ABCC2, CHD7, ARHGEF9, SHBG, TCL1A, RSPO2, HLA-G, CYP27B1, MEMO1, GPT, ABO, SHCBP1, TIRAP, CCL2, IL10, CD274, TSBP1, ALMS1, TAFAZZIN, STAT1, TGFB1, MYB,
FADS2, GSE1, CXCL2, SLC19A1, MALRD1, CRHR1, COL18A1, PIK3R1, RIN2, IL16, ANGPT2, COL7A1, SOCS3, TAP1, IL2RA, RTEL1, KRT71, RPL21, FAM111B, ROR2, BTK, SLC5A11, DPY30, DOCK6, PAM,
KLK3, MT-CO2, CRP, PTH, DKC1, IL23A, MIF, GATA3, TWIST1, KRT16, RAG1, APCDD1, C1QA, KRT15, WNT6, SMARCA2, EPS8L3, SLC39A4, MC4R, HRAS, HLA-DRA, CD34, FLG, CTSB, KCNJ4,
KLRC4-KLRK1, LSS, TRPV3, EDA2R, PRDX5, SHMT1, GABPA, GZMB, ARL17B, IL31, DKK2, ZBED6, ZMPSTE24, CTBP1, MCCC2, PRNP, USB1, TLR9, EOGT, LTB4R, MBTPS2, SLC30A2, PRKACA, FMN2, DGAT1,
BCL2, GH1, JUP, KRT74, ARHGEF10, SRD5A2, GJB3, ZPR1, RBM45, HSD11B1, IL1RN, FGFR1, ABCD1, FGF7, VCAN, IL7R, LAMB3, IL23R, ACE, IL7, TRMT11, MRPS22, ERCC3, AR, ABHD5,
RFC1, LIPH, PCYT1A, FZD2, PNPLA1, IL18, CXXC5, CLEC16A, CD40, UBTF, FCGR1A, ARHGAP31, MGP, CXCL10, PRKAR1A, SRRM1, PEX14, LRMDA, IGFALS, STX17, SRD5A1, SASH1, PARN, PDC, GPRC5D,
RAET1L, C1R, CP, TNF, COL17A1, CASP9, FGF2, COL1A1, TCF12, ZBTB38, FASLG, FAS, CIROZ, RHOA, SOX18, CD200, NUCLEOLIN, IRF4, TCF4, SOAT1, ULBP3, PKP1, IL4, ZC3H11A, UROD,
WRAP53, NOTCH1, TGFB2, CTNNB1, PTGDS, AHR, PRKD1, EMC2, ZHX3, CLRN1, RBPJ, ZFP36, AFG2A, KDM5C, TYMS, FGF5, ACER1, RIPK4, GGCT, NFKB2, PRDX2, LGR4, EGFR, EDAR, HSPA1B,
EXOSC2, DLL4, BTD, HLA-C, SH2B2, NUDT10, ABCA12, RUNX3, TCL1B, SETD7, MX1, TARDBP, JAK1, IL13, DKK1, STS, HLA-A, MED25, CASZ1, GJB2, NXN, CD28, HSD3B1, VDR, NOS3,
ICAM1, NHP2, MCHR2, TRAF1, MKLN1, DMD, JMJD1C, OPN1MW2, SPAG17, EXOC2, NRAS, APEX1, PNPLA6, ODC1, RBM28, PGR, CERS3, CXCL1, KANSL1, DSP, RECQL4, TNFRSF1B, GJA1, PORCN, EDARADD,
SLITRK1, TMEM74, SOD1, ALOXE3, DCAF17, FAR2, IFNG, KLRK1, PARP1, BRAF, DCN, PRL, HDAC9, DVL3, CYP17A1, HMGB1, EDNRA, KRAS, MSN, TPMT, BRD4, PERP, LGALS8, HLA-DQB1, IKBKG,
HLA-DRB1, TLR1, WARS2, NF1, PLEKHM1, PAK1, ATR, CDKN2A, ATP6V0A2, ZDHHC13, NOP10, POLD1, NECTIN1, PLK3, PEX7, UROS, TTC7A, XIAP, PAX3, TTC27, EGF, DSC2, DPP8, CLDN1, TNNI3,
SRY, DVL1, ICOSLG, ITGB6, GJB4, MPZ, CXCR3, KRT6A, LMLN, TSPEAR, OFD1, ALOX12B, COL3A1, FUT3, PADI3, NIPAL4, MAGI3, NCOA4, CACNB4, CYP19A1, UBR1, PTGS2, MAPT, BIRC5, EDA,
LOC101060233, CHRM3, TRPS1, RUNX1, HLA-DQA1, EIF4E, TWIST2, HR, MPZL2, WNT10B, PPARA, CASP3, SPPL2C, KRT85, IL17A, NSF, PTPN22, AHSG, STAT4, IQGAP1, GJB6, LPP, WNT10A, CABIN1, HTRA1,
CARD14, CASR, PPARG, PPIA, SNRPE, TP63, LAMA3, AUTS2, FCRL3, FOXN3, KRT17, HPGDS, ALB, LIG4, XDH, FAM53B, PDGFA, TINF2, GSK3B, LAMC2, LRIT1, NR3C2, NOTCH4, IL36RN, DUSP22,
TLR7, IL2RG

Gene list: Alopecia
A hypotrichosis that is characterized by a loss of hair from the head or body. (Human Disease Ontology, DOID_987)
Link: https://www.disgenet.org/browser/0/1/0/C0002170
